retinyl-palmitate esterase activity
Rattus norvegicus, Gene Ontology annotations

Catalysis of the reaction: retinyl palmitate + H2O = retinol + palmitate + H+.

Identifier: GO:0050253
Parent terms: is a carboxylic ester hydrolase activity
Child terms with annotated genes: all-trans-retinyl-palmitate hydrolase, all-trans-retinol forming activity (8); all-trans-retinyl-palmitate hydrolase, 11-cis retinol forming activity (1)
Aspect: molecular function
Evidence codes: IBA biological aspect of ancestor; IDA direct assay; IEA electronic annotation; ISO sequence orthology; ISS sequence or structural similarity

Genes annotated directly (12):
- Cel (carboxyl ester lipase): enables, IDA PMID:9295161; IBA
- Ces1d (carboxylesterase 1D): enables, IDA PMID:12230550; IBA
- Ces1e (carboxylesterase 1E): enables, IDA PMID:12230550; IBA
- Ces1f (carboxylesterase 1F): enables, IDA PMID:12230550; IBA
- Ces2a (carboxylesterase 2A): enables, IDA PMID:12230550; IBA
- Ces2c (carboxylesterase 2C): enables, IDA PMID:12230550; IBA
- Ces2e (carboxylesterase 2E): enables, IDA PMID:12230550; IBA
- Lipe (lipase E, hormone sensitive type): enables, IDA PMID:9162045; ISO
- Plb1 (phospholipase B1): enables, IDA PMID:8117729; IBA
- Pnlip (pancreatic lipase): enables, ISO
- Pnpla2 (patatin like domain 2, triacylglycerol lipase): enables, ISS; IEA; ISO
- Pnpla4 (patatin like domain 4, phospholipase and triacylglycerol lipase): enables, IEA; ISO

Genes annotated directly: enables, IBA (9):
Ces1a, Ces1c, Ces1dl1, Ces2el1, Ces2f, Ces2h, Ces2i, Ces2j, Cesl1

Further genes annotated to more specific terms (1):
Rpe65
